Organism: Homo sapiens
Source: miEAA, miRTarBase mature

microRNAs (1):
hsa-miR-5582-3p

microRNA set: SORCS1
